Organism: Aspergillus nidulans FGSC A4
Source: Gene Ontology annotations
Aspect: molecular function
Evidence codes: IBA biological aspect of ancestor; IEA electronic annotation

Genes annotated directly (4):
- ANIA_02972 (uncharacterized protein): enables, IBA
- ANIA_04560 (ATPase-activating ribosome biosynthesis protein): enables, IEA
- ANIA_05083: enables, IBA
- ANIA_05606: enables, IBA

GO term: ATPase binding
Binding to an ATPase, any enzyme that catalyzes the hydrolysis of ATP.
Identifier: GO:0051117
Parent terms: is a enzyme binding
